Organism: Homo sapiens
Source: Harmonizome dataset DISEASES Text-mining Gene-Disease Association Evidence Scores
Set type: disease
Association: gene-disease associations from automated text-mining of biomedical literature
Measurement: association by text-mining

Genes (52):
PDLIM7, CTSC, IGH, PTBP3, MAN1A1, ADA, IFI27, SCYL1, HSF4, ENO2, DPEP1, SFTPD, TADA1, INTS11, IRAK4, TIA1, TNFRSF6B, USF2, ATN1, CD79A, TREM1, FGR, HES5, PLAT, CRP,
VIL1, LYZ, CD7, TNFAIP3, ALB, AVPR2, GPANK1, ITGAE, SMUG1, TP53, WDFY2, SLC5A7, FSCN1, SH2D1A, PAX5, CD4, EPCAM, IL10, HBD, REL, CD19, TGFB1, CD24, CD68, NCAM1,
IFNG, POMC

Gene list: pleural empyema
A soft tissue infectious disease that involves accumulation of pus in the pleural cavity as a result of infection within the lung (pneumonia) or a lung abscess spreading into the space. The symptoms include cough, fever, chest pain, sweating and shortness of breath. (Human Disease Ontology, DOID_3798)
